Organism: Homo sapiens
Source: DisGeNET, curated associations
Class: Disease or Syndrome

Associated genes (4):
- CALCA (calcitonin related polypeptide alpha): score 0.30; CTD; 1 papers
- RARA (retinoic acid receptor alpha): score 0.30; CTD; 1 papers
- RARB (retinoic acid receptor beta): score 0.30; CTD; 1 papers
- RXRA (retinoid X receptor alpha): score 0.30; CTD; 1 papers

Disease: Neuralgia-Neuritis, Sciatic Nerve
UMLS: C0751924
